# adenosine diphosphate glucose

Organism: Homo sapiens
Source: DSigDB
Evidence: text mining of abstracts

Genes named with it (2):
- ATP8A2 (ATPase phospholipid transporting 8A2): PMID 21645200, 20018600, 21511906, 21741429, 23849121, 22210767
- NUDT11 (nudix hydrolase 11): PMID 21345514, 22210900, 22098298, 21624897, 23872660, 22899048
